Organism: Homo sapiens
Source: SynGO

Annotated genes (1):
- GAPDH (glyceraldehyde-3-phosphate dehydrogenase): PMID 9371836 (intacttissue, generic, radioisotope, none)

Synaptic term: ATP metabolic process in the postsynapse
GO term: SYNGO:postsyn_ATPmetabolic
